Organism: Homo sapiens
Source: Rat Genome Database disease ontology annotations
Evidence codes: IAGP association of genotype and phenotype

Genes annotated directly (1):
- TBCE (tubulin folding cofactor E): IAGP from OMIM; IAGP from ClinVar PMID:12389028; IAGP from ClinVar PMID:16199547; 2 more

Disease: Progressive Encephalopathy with Amyotrophy and Optic Atrophy
A severe autosomal recessive neurodegenerative disorder characterized by delayed development with hypotonia apparent in infancy and subsequent motor regression. (OMIM)
Identifier: DOID:9005242
Synonyms: PEAMO
Parent terms: is a spinal muscular atrophy; is a optic atrophy; is a Muscle Hypotonia; is a Hereditary Optic Atrophies; is a brain disease
